# BCOR (BCL6 corepressor) (part 3 of 3)

Organism: Homo sapiens
Source: TFLink, small- and large-scale evidence

Targets, continued:
RBM22, RBM25, RBM26, RBM27, RBM28, RBM3, RBM33, RBM34, RBM38, RBM39, RBM4, RBM41, RBM42, RBM43, RBM45, RBM47, RBM48, RBM4B, RBM5, RBM6, RBM7, RBM8A, RBMX, RBMX2, RBMXL1,
RBPJL, RBSN, RBX1, RC3H1, RC3H2, RCAN1, RCAN2, RCAN3, RCBTB1, RCBTB2, RCC1, RCC1L, RCC2, RCCD1, RCE1, RCHY1, RCL1, RCN2, RCN3, RCOR1, RCOR2, RCOR3, RCSD1, RDH10, RDH11,
RDH14, RDX, REC8, RECQL4, RECQL5, REEP3, REEP4, REEP5, REEP6, REL, RELA, RELB, RELCH, RELL1, RELL2, RELT, REPIN1, REPS1, RER1, RERE, RERG, RESF1, REST, RETREG1, RETSAT,
REV1, REV3L, REX1BD, REXO1, REXO2, REXO4, REXO5, RFC1, RFC2, RFC3, RFC5, RFESD, RFFL, RFK, RFLNA, RFNG, RFT1, RFTN1, RFWD3, RFX1, RFX2, RFX3, RFX5, RFX7, RFX8,
RFXANK, RFXAP, RGCC, RGL1, RGL3, RGMB, RGP1, RGPD8, RGR, RGS1, RGS10, RGS12, RGS13, RGS14, RGS16, RGS17, RGS19, RGS2, RGS5, RGS6, RGS9, RGS9BP, RHBDD1, RHBDD2, RHBDD3,
RHBDF1, RHBDF2, RHBDL1, RHCE, RHEB, RHEBL1, RHEX, RHNO1, RHOB, RHOC, RHOD, RHOF, RHOG, RHOH, RHOQ, RHOT1, RHOT2, RHOV, RHPN1, RHPN2, RIBC1, RIBC2, RIC1, RIC3, RIC8A,
RIC8B, RICTOR, RIDA, RIF1, RIGI, RILPL1, RILPL2, RIMBP3, RIMBP3B, RIMOC1, RIMS2, RIMS3, RINL, RINT1, RIOK1, RIOK2, RIOX1, RIOX2, RIPK1, RIPK2, RIPK3, RIPK4, RIPOR1, RIPOR2, RITA1,
RLF, RLIM, RMC1, RMDN1, RMI1, RMI2, RMND1, RMND5B, RMP64, RNASE11, RNASE4, RNASEH1, RNASEH2A, RNASEH2B, RNASEH2C, RNASEK, RNASEK-C17orf49, RNASET2, RND1, RND2, RNF103, RNF11, RNF113A, RNF114, RNF115,
RNF121, RNF122, RNF123, RNF126, RNF13, RNF130, RNF135, RNF138, RNF139, RNF14, RNF141, RNF144B, RNF145, RNF146, RNF149, RNF151, RNF152, RNF157, RNF166, RNF167, RNF168, RNF169, RNF170, RNF175, RNF180,
RNF181, RNF185, RNF187, RNF19B, RNF2, RNF207, RNF208, RNF213, RNF214, RNF215, RNF216, RNF220, RNF227, RNF24, RNF32, RNF34, RNF38, RNF4, RNF40, RNF41, RNF43, RNF44, RNF6, RNF7, RNF8,
RNFT1, RNFT2, RNGTT, RNMT, RNPS1, RO60, ROBO3, ROCK1, ROGDI, ROM1, ROMO1, ROPN1L, ROR1, ROR2, RORB, RP2, RP9, RPA1, RPA2, RPAIN, RPAP1, RPAP2, RPAP3, RPF1, RPF2,
RPGR, RPGRIP1L, RPIA, RPL10, RPL10A, RPL11, RPL12, RPL13, RPL14, RPL15, RPL17, RPL17-C18orf32, RPL18, RPL18A, RPL19, RPL21, RPL22, RPL22L1, RPL23, RPL23A, RPL24, RPL26, RPL26L1, RPL27, RPL27A,
RPL28, RPL29, RPL32, RPL34, RPL35, RPL35A, RPL36, RPL36A-HNRNPH2, RPL36AL, RPL37, RPL37A, RPL38, RPL39, RPL3L, RPL41, RPL5, RPL6, RPL7, RPL7A, RPL7L1, RPL8, RPL9, RPLP0, RPLP1, RPLP2,
RPN1, RPN2, RPP14, RPP25, RPP25L, RPP30, RPP38, RPP40, RPRD1A, RPRD1B, RPRD2, RPRM, RPRML, RPS10, RPS10-NUDT3, RPS11, RPS12, RPS13, RPS14, RPS15, RPS15A, RPS16, RPS18, RPS19, RPS19BP1,
RPS2, RPS20, RPS21, RPS23, RPS24, RPS25, RPS27, RPS27L, RPS28, RPS29, RPS3, RPS3A, RPS4X, RPS6, RPS6KA3, RPS6KA5, RPS6KB1, RPS6KB2, RPS6KC1, RPS7, RPS8, RPSA, RPTOR, RPUSD1, RPUSD2,
RPUSD4, RRAGA, RRAGB, RRAGC, RRAGD, RRAS, RRBP1, RREB1, RRM1, RRM2, RRM2B, RRP1, RRP12, RRP15, RRP1B, RRP7A, RRP8, RRP9, RRS1, RS1, RSAD1, RSAD2, RSBN1, RSBN1L, RSF1,
RSL1D1, RSL24D1, RSPH14, RSPH3, RSPH4A, RSPH6A, RSPRY1, RSRC1, RSRC2, RSRP1, RSU1, RTBDN, RTCA, RTCB, RTEL1-TNFRSF6B, RTF2, RTKN2, RTL10, RTL8A, RTN2, RTN3, RTN4, RTN4IP1, RTN4RL1, RTN4RL2,
RTRAF, RTTN, RUBCN, RUFY1, RUFY3, RUNDC1, RUNX1T1, RUNX3, RUSC1, RUSC2, RUVBL1, RUVBL2, RWDD1, RWDD2A, RWDD2B, RWDD3, RWDD4, RXRA, RYBP, RYK, RYR1, RYR3, S100A10, S100A2, S100PBP,
S1PR1, S1PR2, SAAL1, SAC3D1, SACK1A, SACK1D, SACK1E, SACK1G, SACK1H, SACM1L, SAE1, SAFB, SAGE1, SAMD10, SAMD11, SAMD12, SAMD13, SAMD14, SAMD15, SAMD3, SAMD4A, SAMD4B, SAMD5, SAMD8, SAMD9L,
SAMM50, SAMTOR, SANBR, SAP130, SAP18, SAP30, SAP30BP, SAP30L, SAPCD2, SAR1A, SARAF, SARS1, SART1, SART3, SASH3, SASS6, SAT1, SAT2, SATB1, SATB2, SATL1, SAV1, SAXO1, SAXO2, SAXO6,
SAYSD1, SBF2, SBNO1, SBNO2, SC5D, SCAF1, SCAF11, SCAF4, SCAF8, SCAI, SCAMP1, SCAMP4, SCAMP5, SCAPER, SCARB1, SCARF2, SCCPDH, SCD, SCD5, SCFD1, SCFD2, SCGB2B2, SCIMP, SCLY, SCMH1,
SCML1, SCML4, SCN1B, SCN2A, SCN8A, SCNN1A, SCNN1B, SCNN1D, SCNN1G, SCO1, SCO2, SCPEP1, SCRN1, SCRN2, SCRN3, SCRT1, SCRT2, SCYL1, SDAD1, SDC1, SDC3, SDC4, SDCBP, SDE2, SDF2,
SDF2L1, SDF4, SDHA, SDHAF1, SDHAF2, SDHAF3, SDHAF4, SDHB, SDHC, SDHD, SDK1, SDR39U1, SDR42E1, SDS, SDSL, SEC11A, SEC13, SEC14L1, SEC14L2, SEC16A, SEC22A, SEC22B, SEC22C, SEC23B, SEC23IP,
SEC24A, SEC24B, SEC24C, SEC31A, SEC61A1, SEC61A2, SEC61B, SEC62, SEC63, SECISBP2, SECISBP2L, SEH1L, SEL1L, SEL1L3, SELENOF, SELENOH, SELENOK, SELENOO, SELENOS, SELENOW, SELL, SELPLG, SEM1, SEMA3B, SEMA3D,
SEMA3F, SEMA4A, SEMA4B, SEMA4D, SEMA4F, SEMA4G, SEMA6A, SEMA6B, SEMA6C, SEMA7A, SENP1, SENP3, SENP3-EIF4A1, SENP5, SENP7, SEPHS1, SEPHS2, SEPSECS, SEPTIN1, SEPTIN10, SEPTIN11, SEPTIN2, SEPTIN5, SEPTIN6, SEPTIN7,
SEPTIN9, SERAC1, SERBP1, SERF2, SERGEF, SERINC1, SERINC3, SERINC5, SERP1, SERPINB1, SERPINB8, SERPINB9, SERPINC1, SERPINE2, SERPINF1, SERPINH1, SERPINI1, SERTAD1, SERTAD2, SERTAD3, SESN1, SESN2, SESN3, SESTD1, SETBP1,
SETD1A, SETD1B, SETD2, SETD3, SETD5, SETD6, SETD9, SETDB1, SETDB2, SETMAR, SETX, SEZ6, SF1, SF3A1, SF3A2, SF3B1, SF3B3, SF3B5, SF3B6, SFMBT1, SFMBT2, SFN, SFPQ, SFR1, SFRP2,
SFRP5, SFSWAP, SFT2D1, SFT2D2, SFT2D3, SFTA2, SFXN2, SFXN3, SFXN4, SFXN5, SGCB, SGCE, SGF29, SGK3, SGMS1, SGO1, SGO2, SGPL1, SGPP1, SGPP2, SGSM1, SGSM2, SGSM3, SGTA, SGTB,
SH2B1, SH2B2, SH2B3, SH2D2A, SH2D3A, SH2D3C, SH2D4B, SH2D5, SH2D6, SH2D7, SH3BGR, SH3BGRL, SH3BP1, SH3BP5, SH3BP5L, SH3GL1, SH3GL2, SH3GL3, SH3GLB1, SH3GLB2, SH3KBP1, SH3PXD2B, SH3RF1, SH3RF3, SHANK1,
SHANK2, SHB, SHD, SHE, SHF, SHFL, SHISA2, SHISA3, SHISA5, SHISA8, SHISAL2A, SHKBP1, SHLD1, SHLD2, SHLD3, SHMT1, SHOC2, SHOX2, SHPK, SHPRH, SHROOM1, SHROOM2, SIAH2, SIDT1, SIDT2,
SIGIRR, SIGLEC1, SIGLEC10, SIGLEC14, SIGLEC5, SIGMAR1, SIK2, SIK3, SIKE1, SIL1, SIM1, SIN3A, SIN3B, SIPA1, SIPA1L1, SIPA1L3, SIRAL2, SIRPA, SIRT1, SIRT2, SIRT3, SIRT4, SIRT5, SIRT6, SIT1,
SIVA1, SIX1, SIX3, SIX4, SIX5, SKA2, SKA3, SKAP1, SKI, SKIC3, SKIC8, SKIDA1, SKIL, SKP1, SKP2, SLAIN1, SLAIN2, SLAMF6, SLBP, SLC10A2, SLC10A7, SLC11A1, SLC12A1, SLC12A2, SLC12A4,
SLC12A5, SLC12A6, SLC13A3, SLC15A3, SLC15A4, SLC16A1, SLC16A10, SLC16A11, SLC16A13, SLC16A2, SLC16A3, SLC16A5, SLC16A6, SLC16A7, SLC17A5, SLC17A7, SLC18B1, SLC19A1, SLC19A2, SLC1A1, SLC1A4, SLC1A5, SLC1A6, SLC20A1, SLC20A2,
SLC22A15, SLC22A23, SLC22A31, SLC22A4, SLC22A5, SLC23A1, SLC24A1, SLC24A3, SLC25A1, SLC25A10, SLC25A11, SLC25A12, SLC25A13, SLC25A14, SLC25A15, SLC25A16, SLC25A17, SLC25A19, SLC25A20, SLC25A22, SLC25A23, SLC25A24, SLC25A25, SLC25A27, SLC25A28,
SLC25A29, SLC25A3, SLC25A30, SLC25A32, SLC25A33, SLC25A35, SLC25A36, SLC25A37, SLC25A38, SLC25A39, SLC25A4, SLC25A40, SLC25A42, SLC25A47, SLC25A5, SLC25A51, SLC25A53, SLC26A11, SLC26A2, SLC26A4, SLC26A6, SLC26A8, SLC27A2, SLC27A4, SLC27A5,
SLC29A1, SLC29A2, SLC29A3, SLC29A4, SLC2A1, SLC2A11, SLC2A12, SLC2A13, SLC2A3, SLC2A4, SLC2A4RG, SLC2A6, SLC2A8, SLC2A9, SLC30A1, SLC30A6, SLC30A7, SLC30A9, SLC31A1, SLC31A2, SLC32A1, SLC33A1, SLC33A2, SLC35A2, SLC35A5,
SLC35B1, SLC35B2, SLC35B3, SLC35B4, SLC35D1, SLC35D3, SLC35D4, SLC35E1, SLC35E3, SLC35E4, SLC35F1, SLC35F2, SLC35F5, SLC35F6, SLC35G1, SLC35G6, SLC35H1, SLC36A4, SLC37A2, SLC38A1, SLC38A10, SLC38A12, SLC38A2, SLC38A3, SLC38A6,
SLC39A1, SLC39A11, SLC39A13, SLC39A14, SLC39A3, SLC39A6, SLC39A9, SLC3A2, SLC41A2, SLC41A3, SLC43A1, SLC43A2, SLC44A1, SLC45A1, SLC45A3, SLC45A4, SLC46A3, SLC48A1, SLC49A4, SLC4A1, SLC4A10, SLC4A11, SLC4A1AP, SLC4A2, SLC4A3,
SLC4A4, SLC4A5, SLC4A7, SLC4A8, SLC51A, SLC5A3, SLC5A5, SLC5A6, SLC60A1, SLC60A2, SLC66A1, SLC66A2, SLC66A3, SLC67A2, SLC68A1, SLC6A12, SLC6A16, SLC6A17, SLC6A20, SLC6A4, SLC6A6, SLC6A9, SLC71A1, SLC75A1, SLC7A1,
SLC7A11, SLC7A6, SLC7A6OS, SLC7A7, SLC8A2, SLC8A3, SLC9A1, SLC9A2, SLC9A6, SLC9A7, SLC9A8, SLC9A9, SLC9B1, SLC9D1, SLCO2B1, SLCO3A1, SLCO4A1, SLCO4C1, SLCO5A1, SLF2, SLFN11, SLFN12L, SLFN13, SLFN5, SLIRP,
SLIRP-OT1, SLIT1, SLIT2, SLITRK5, SLK, SLMAP, SLTM, SLU7, SLX4, SLX4IP, SLX9, SMAD2, SMAD3, SMAD5, SMAD6, SMAD7, SMAGP, SMAP1, SMARCA4, SMARCA5, SMARCAD1, SMARCAL1, SMARCB1, SMARCC1, SMARCC2,
SMARCD2, SMARCE1, SMC1A, SMC1B, SMC2, SMC3, SMC5, SMCHD1, SMCO4, SMCR8, SMG1, SMG5, SMG6, SMG7, SMG9, SMIM12, SMIM13, SMIM14, SMIM15, SMIM18, SMIM19, SMIM20, SMIM26, SMIM29, SMIM30,
SMIM35, SMIM5, SMIM7, SMIM8, SMKR1, SMNDC1, SMPD1, SMPD2, SMPD3, SMPD4, SMS, SMU1, SMUG1, SMURF1, SMURF2, SMYD2, SMYD3, SMYD4, SMYD5, SNAI1, SNAI2, SNAI3, SNAP23, SNAP29, SNAPC1,
SNAPC2, SNAPC3, SNAPC4, SNAPC5, SNAPIN, SNCB, SND1, SNED1, SNIP1, SNN, SNPH, SNRK, SNRNP200, SNRNP25, SNRNP27, SNRNP40, SNRNP48, SNRNP70, SNRPA, SNRPA1, SNRPB, SNRPB2, SNRPC, SNRPD1, SNRPD2,
SNRPD3, SNRPE, SNRPF, SNRPG, SNTA1, SNU13, SNUPN, SNURF, SNW1, SNX1, SNX10, SNX11, SNX13, SNX14, SNX15, SNX16, SNX17, SNX18, SNX19, SNX2, SNX20, SNX22, SNX25, SNX27, SNX29,
SNX3, SNX30, SNX33, SNX4, SNX5, SNX6, SNX7, SNX8, SOAT1, SOBP, SOCS1, SOCS2, SOCS3, SOCS4, SOCS5, SOCS7, SOD1, SON, SORBS1, SORBS3, SORD, SORL1, SORT1, SOS1, SOS2,
SOWAHA, SOWAHC, SOWAHD, SOX1, SOX10, SOX12, SOX2, SOX21, SOX5, SOX7, SOX8, SOX9, SP1, SP110, SP140, SP140L, SP2, SP3, SP4, SP5, SP7, SP9, SPA17, SPACA3, SPACA5,
SPACA9, SPAG1, SPAG16, SPAG4, SPAG5, SPAG6, SPAG7, SPAG8, SPAG9, SPAST, SPATA1, SPATA17, SPATA18, SPATA2, SPATA20, SPATA2L, SPATA32, SPATA33, SPATA4, SPATA6, SPATA6L, SPATC1, SPATS2, SPATS2L, SPC24,
SPCS2, SPCS3, SPDEF, SPDL1, SPECC1, SPECC1L, SPEF1, SPEG, SPEM3, SPEN, SPESP1, SPG11, SPG21, SPG7, SPHK2, SPI1, SPIB, SPICE1, SPIN1, SPIN2B, SPIN4, SPINDOC, SPINK2, SPINK4, SPINT1,
SPINT2, SPIRE1, SPIRE2, SPMIP4, SPNS2, SPOCD1, SPOP, SPOPL, SPOUT1, SPPL2A, SPPL2B, SPPL2C, SPPL3, SPRED1, SPRED2, SPRED3, SPRING, SPRY1, SPRY2, SPRYD3, SPRYD4, SPRYD7, SPSB1, SPSB2, SPSB4,
SPTA1, SPTAN1, SPTB, SPTBN2, SPTBN4, SPTBN5, SPTLC1, SPTLC2, SPTSSA, SPTY2D1, SQLE, SQSTM1, SRC, SRCAP, SRD5A1, SRD5A3, SREBF1, SREBF2, SREK1IP1, SRF, SRFBP1, SRGAP1, SRGAP3, SRGN, SRM,
SRP14, SRP19, SRP68, SRP9, SRPK1, SRPK2, SRPRA, SRR, SRRD, SRRM2, SRRM3, SRRM5, SRRT, SRSF1, SRSF10, SRSF11, SRSF2, SRSF3, SRSF4, SRSF6, SRSF7, SRSF8, SRSF9, SRXN1, SS18,
SS18L1, SS18L2, SSBP2, SSBP3, SSBP4, SSC5D, SSH1, SSH2, SSNA1, SSPN, SSR2, SSR3, SSRP1, SSTR2, SSU72, SSUH2, SSX2IP, ST13, ST14, ST20, ST3GAL1, ST3GAL2, ST3GAL4, ST6GAL1, ST6GALNAC3,
ST6GALNAC4, ST6GALNAC6, ST7, ST7L, ST8SIA4, ST8SIA6, STAG1, STAG2, STAM, STAM2, STAP1, STAP2, STARD10, STARD3, STARD3NL, STARD4, STARD5, STARD6, STARD7, STARD9, STAT2, STAT3, STAT5B, STAT6, STAU1,
STAU2, STEAP1, STEAP3, STEEP1, STH, STIL, STIM1, STIM2, STIMATE, STIMATE-MUSTN1, STK10, STK11IP, STK16, STK17A, STK17B, STK25, STK26, STK3, STK32C, STK33, STK35, STK36, STK38, STK39, STK4,
STK40, STKLD1, STMN3, STMP1, STN1, STOM, STOML1, STOML2, STON2, STOX1, STPG2, STRA6, STRADA, STRAP, STRBP, STRIP2, STRN, STRN3, STT3B, STUB1, STUM, STX10, STX11, STX12, STX16,
STX16-NPEPL1, STX17, STX18, STX1A, STX2, STX4, STX5, STX6, STX7, STX8, STXBP2, STXBP3, STXBP4, STXBP5, STXBP5L, STXBP6, STYK1, STYX, STYXL1, SUCLA2, SUCLG2, SUCNR1, SUCO, SUDS3, SUFU,
SUGCT, SUGP1, SUGP2, SUGT1, SULT1A1, SULT2B1, SULT6B1, SUMF1, SUMO2, SUN1, SUOX, SUPT16H, SUPT20H, SUPT3H, SUPT4H1, SUPT5H, SUPT6H, SUPT7L, SUPV3L1, SURF1, SURF2, SURF4, SURF6, SUSD1, SUSD3,
SUSD4, SUSD5, SUSD6, SUV39H1, SUV39H2, SUZ12, SVBP, SWAP70, SWI5, SWSAP1, SWT1, SYAP1, SYCE2, SYCE3, SYCP2, SYCP2L, SYDE2, SYF2, SYK, SYMPK, SYN1, SYNCRIP, SYNE1, SYNE2, SYNGAP1,
SYNGR1, SYNGR2, SYNGR3, SYNGR4, SYNJ1, SYNJ2, SYNJ2BP, SYNJ2BP-COX16, SYNPO, SYNPO2L, SYPL1, SYPL2, SYS1, SYS1-DBNDD2, SYT1, SYT11, SYT12, SYT14, SYT17, SYT3, SYT7, SYT8, SYTL1, SYTL2, SYTL3,
SYVN1, SZRD1, SZT2, TAB1, TACC3, TACO1, TADA1, TADA2B, TADA3, TAF1, TAF10, TAF11, TAF12, TAF13, TAF1A, TAF1B, TAF1C, TAF1D, TAF2, TAF3, TAF4, TAF5, TAF5L, TAF6, TAF6L,
TAF7, TAF8, TAF9B, TAFA3, TAFAZZIN, TAGAP, TAGLN, TAGLN2, TAL1, TAL2, TALDO1, TAMALIN, TANGO2, TANGO6, TANK, TAOK1, TAOK2, TAOK3, TAP1, TAPBPL, TAPT1, TARBP1, TARBP2, TARDBP, TARS1,
TARS2, TARS3, TAS1R1, TAS1R3, TAS2R39, TASL, TASOR, TASOR2, TASP1, TATDN2, TATDN3, TAX1BP1, TAX1BP3, TBC1D1, TBC1D10A, TBC1D10C, TBC1D12, TBC1D13, TBC1D14, TBC1D15, TBC1D16, TBC1D2, TBC1D20, TBC1D22A, TBC1D22B,
TBC1D23, TBC1D24, TBC1D2B, TBC1D30, TBC1D31, TBC1D32, TBC1D4, TBC1D5, TBC1D7, TBC1D8, TBC1D8B, TBC1D9, TBC1D9B, TBCB, TBCC, TBCCD1, TBCD, TBCE, TBCEL, TBK1, TBL1X, TBL3, TBP, TBPL1, TBR1,
TBX1, TBX10, TBX18, TBX2, TBX20, TBX21, TBX3, TBX6, TBXAS1, TBXT, TC2N, TCAF1, TCAIM, TCEA1, TCEA2, TCEAL1, TCEANC, TCEANC2, TCERG1, TCERG1L, TCF12, TCF24, TCF25, TCF3, TCF7,
TCF7L1, TCFL5, TCHP, TCIRG1, TCL1A, TCN2, TCOF1, TCP1, TCP11L1, TCP11L2, TCTA, TCTN1, TCTN3, TDG, TDP1, TDP2, TDRD10, TDRD3, TDRD6, TDRD7, TDRKH, TEAD1, TEAD3, TEC, TECPR1,
TECPR2, TECR, TEDC1, TEDC2, TEKT1, TELO2, TEN1, TENM4, TENT2, TENT4A, TENT4B, TENT5A, TENT5B, TENT5C, TEP1, TEPSIN, TERF1, TERF2, TERF2IP, TERT, TES, TESC, TESK1, TESK2, TESMIN,
TESPA1, TET1, TET2, TET3, TEX10, TEX14, TEX19, TEX2, TEX22, TEX261, TEX264, TEX30, TEX38, TEX9, TFAM, TFAP2C, TFAP4, TFB1M, TFB2M, TFCP2, TFCP2L1, TFDP1, TFDP2, TFE3, TFEB,
TFG, TFIP11, TFRC, TGDS, TGFA, TGFB1, TGFB2, TGFB3, TGFBI, TGFBR1, TGFBR2, TGFBR3, TGFBR3L, TGFBRAP1, TGIF2, TGIF2-RAB5IF, TGM2, TGS1, THADA, THAP1, THAP10, THAP11, THAP12, THAP2, THAP3,
THAP4, THAP5, THAP7, THAP8, THAP9, THBS1, THBS3, THBS4, THEM4, THEM6, THNSL1, THOC1, THOC2, THOC7, THOP1, THRAP3, THRB, THSD8, THTPA, THUMPD2, THUMPD3, THYN1, TIA1, TIAL1, TIAM1,
TICAM1, TICAM2, TICRR, TIFA, TIGAR, TIGD1, TIGD2, TIGD3, TIGD4, TIGD6, TIGD7, TIMCC, TIMD4, TIMELESS, TIMM10, TIMM10B, TIMM13, TIMM17A, TIMM17B, TIMM21, TIMM22, TIMM29, TIMM44, TIMM50, TIMM8A,
TIMM8B, TIMM9, TIMMDC1, TIMP1, TINAGL1, TINCR, TINF2, TIPE1, TIPIN, TIPRL, TIRAP, TJAP1, TJP1, TJP2, TJP3, TK1, TK2, TKFC, TKT, TLCD1, TLCD3A, TLCD3B, TLCD4, TLCD4-RWDD3, TLE1,
TLE2, TLE3, TLE4, TLE5, TLE6, TLK2, TLL2, TLN1, TLN2, TLNRD1, TLR1, TLR10, TLR2, TLR4, TLR6, TLR7, TLR9, TM2D2, TM2D3, TM6SF1, TM7SF3, TM9SF1, TM9SF3, TM9SF4, TMA16,
TMA7, TMBIM1, TMBIM4, TMBIM6, TMC4, TMC6, TMC7, TMC8, TMCC2, TMCC3, TMCO1, TMCO4, TMCO6, TMED1, TMED10, TMED2, TMED4, TMED5, TMED7, TMED8, TMED9, TMEFF1, TMEM100, TMEM102, TMEM106A,
TMEM106B, TMEM106C, TMEM107, TMEM109, TMEM11, TMEM115, TMEM116, TMEM117, TMEM119, TMEM120A, TMEM120B, TMEM121, TMEM121B, TMEM125, TMEM126A, TMEM126B, TMEM127, TMEM128, TMEM129, TMEM131, TMEM131L, TMEM132A, TMEM134, TMEM135, TMEM138,
TMEM140, TMEM143, TMEM145, TMEM147, TMEM14A, TMEM14B, TMEM150A, TMEM151A, TMEM154, TMEM156, TMEM158, TMEM160, TMEM161A, TMEM163, TMEM164, TMEM165, TMEM167A, TMEM167B, TMEM168, TMEM169, TMEM170B, TMEM175, TMEM177, TMEM178B, TMEM179B,
TMEM18, TMEM181, TMEM182, TMEM183A, TMEM184B, TMEM184C, TMEM185A, TMEM185B, TMEM186, TMEM187, TMEM190, TMEM192, TMEM198, TMEM200A, TMEM200B, TMEM200C, TMEM201, TMEM203, TMEM205, TMEM208, TMEM214, TMEM221, TMEM222, TMEM223, TMEM229B,
TMEM230, TMEM231, TMEM232, TMEM234, TMEM237, TMEM238, TMEM242, TMEM243, TMEM245, TMEM248, TMEM25, TMEM250, TMEM254, TMEM256, TMEM256-PLSCR3, TMEM258, TMEM259, TMEM263, TMEM266, TMEM267, TMEM268, TMEM271, TMEM273, TMEM33, TMEM35B,
TMEM37, TMEM38A, TMEM38B, TMEM39A, TMEM40, TMEM41A, TMEM41B, TMEM42, TMEM43, TMEM44, TMEM45A, TMEM52, TMEM52B, TMEM53, TMEM54, TMEM59, TMEM59L, TMEM60, TMEM61, TMEM63A, TMEM63B, TMEM64, TMEM65, TMEM67, TMEM68,
TMEM69, TMEM70, TMEM79, TMEM80, TMEM87A, TMEM87B, TMEM9, TMEM91, TMEM94, TMEM97, TMF1, TMIE, TMOD1, TMOD2, TMOD3, TMPO, TMPPE, TMPRSS13, TMPRSS4, TMPRSS6, TMPRSS9, TMSB10, TMSB15A, TMSB15B, TMSB4X,
TMTC2, TMTC3, TMTC4, TMUB1, TMUB2, TMX1, TMX2, TMX3, TMX4, TNFAIP1, TNFAIP3, TNFAIP8, TNFRSF10A, TNFRSF10B, TNFRSF10D, TNFRSF12A, TNFRSF13B, TNFRSF13C, TNFRSF17, TNFRSF18, TNFRSF1B, TNFRSF21, TNFRSF8, TNFSF12, TNFSF14,
TNFSF15, TNFSF8, TNFSF9, TNIK, TNIP1, TNKS, TNKS2, TNNC1, TNNI2, TNNI3K, TNPO1, TNPO2, TNPO3, TNRC18, TNRC6B, TNRC6C, TNS1, TNS2, TNS4, TOB1, TOB2, TOE1, TOGARAM1, TOGARAM2, TOLLIP,
TOM1, TOM1L2, TOMM20, TOMM20L, TOMM22, TOMM34, TOMM40, TOMM5, TOMM6, TOMM7, TOMM70, TONSL, TOP2B, TOP3A, TOP3B, TOP6BL, TOPORS, TOR1A, TOR1AIP2, TOR1B, TOR2A, TOR3A, TOR4A, TOX, TOX2,
TP53, TP53BP1, TP53BP2, TP53I13, TP53INP1, TP53INP2, TP53RK, TP73, TPCN2, TPD52L2, TPGS1, TPGS2, TPH2, TPK1, TPM2, TPM4, TPMT, TPP1, TPP2, TPPP, TPR, TPRA1, TPRG1L, TPRKB, TPRN,
TPST1, TPST2, TPT1, TPX2, TRA2A, TRA2B, TRABD, TRABD2A, TRADD, TRAF1, TRAF3, TRAF3IP2, TRAF3IP3, TRAF4, TRAF5, TRAF6, TRAF7, TRAFD1, TRAIP, TRAJ10, TRAJ11, TRAJ12, TRAJ18, TRAJ19, TRAJ20,
TRAJ25, TRAJ26, TRAJ33, TRAJ34, TRAJ35, TRAJ45, TRAJ46, TRAJ47, TRAJ48, TRAJ49, TRAJ53, TRAJ54, TRAJ56, TRAJ57, TRAJ9, TRAK1, TRAK2, TRAM1, TRAM2, TRANK1, TRAP1, TRAPPC1, TRAPPC10, TRAPPC11, TRAPPC12,
TRAPPC13, TRAPPC14, TRAPPC2, TRAPPC2B, TRAPPC3, TRAPPC3L, TRAPPC4, TRAPPC5, TRAPPC6A, TRAPPC6B, TRAPPC8, TRAPPC9, TRAV36DV7, TRAV4, TREM1, TREML2, TRERF1, TREX2, TRIAP1, TRIB1, TRIB2, TRIB3, TRIL, TRIM11, TRIM13,
TRIM14, TRIM2, TRIM22, TRIM24, TRIM25, TRIM28, TRIM29, TRIM32, TRIM33, TRIM35, TRIM36, TRIM37, TRIM38, TRIM4, TRIM41, TRIM44, TRIM46, TRIM47, TRIM52, TRIM55, TRIM56, TRIM58, TRIM59, TRIM62, TRIM65,
TRIM66, TRIM68, TRIM69, TRIM7, TRIM71, TRIM8, TRIM9, TRIML2, TRIO, TRIOBP, TRIP10, TRIP11, TRIP12, TRIP13, TRIP4, TRIR, TRIT1, TRMO, TRMT1, TRMT10A, TRMT10B, TRMT10C, TRMT11, TRMT112, TRMT13,
TRMT1L, TRMT2A, TRMT6, TRMT61A, TRMT61B, TRNAU1AP, TRNP1, TRNT1, TROAP, TRPC1, TRPC3, TRPC4AP, TRPM6, TRPM7, TRPS1, TRPT1, TRPV2, TRPV3, TRPV4, TRUB1, TRUB2, TSACC, TSC1, TSC22D1, TSC22D2,
TSC22D4, TSEN15, TSEN2, TSEN54, TSFM, TSGA10, TSHR, TSHZ1, TSKU, TSLIG1, TSLIG2, TSLIG3A, TSLIG3B, TSLIG3C, TSN, TSNARE1, TSNAX, TSNAX-DISC1, TSNAXIP1, TSPAN10, TSPAN13, TSPAN14, TSPAN15, TSPAN17, TSPAN18,
TSPAN3, TSPAN33, TSPAN4, TSPO, TSPOAP1, TSPYL1, TSPYL2, TSPYL4, TSPYL5, TSR1, TSR2, TSR3, TSSC4, TSSK6, TST, TSTD1, TSTD2, TTBK2, TTC1, TTC13, TTC14, TTC17, TTC19, TTC21A, TTC21B,
TTC22, TTC23, TTC23L, TTC27, TTC3, TTC31, TTC32, TTC33, TTC38, TTC39B, TTC4, TTC5, TTC6, TTC7A, TTC9, TTC9B, TTC9C, TTF1, TTF2, TTI1, TTI2, TTK, TTL, TTLL1, TTLL10,
TTLL12, TTLL3, TTLL4, TTLL6, TTLL7, TTLL8, TTLL9, TTPAL, TTYH2, TTYH3, TUB, TUBA1A, TUBA1B, TUBA1C, TUBA4A, TUBA4B, TUBA8, TUBB2A, TUBB2B, TUBB4B, TUBB6, TUBD1, TUBE1, TUBG1, TUBG2,
TUBGCP3, TUBGCP6, TUFM, TUFT1, TULP1, TULP2, TULP3, TULP4, TUSC2, TUT1, TUT4, TUT7, TVP23B, TWF1, TWF2, TWIST1, TWNK, TWSG1, TXLNA, TXLNB, TXLNG, TXN, TXN2, TXNDC11, TXNDC12,
TXNDC16, TXNDC17, TXNDC5, TXNIP, TXNL1, TXNL4A, TXNRD1, TXNRD2, TXNRD3, TYK2, TYMP, TYMS, TYROBP, TYSND1, TYW2, TYW3, TYW5, TZMP1, U2AF1L4, U2AF2, U2SURP, UACA, UAP1, UAP1L1, UBA1,
UBA2, UBA3, UBA52, UBA6, UBAC1, UBAC2, UBALD1, UBALD2, UBAP1, UBAP2, UBASH3A, UBASH3B, UBC, UBE2A, UBE2B, UBE2D1, UBE2D2, UBE2D3, UBE2D4, UBE2E1, UBE2E2, UBE2F, UBE2F-SCLY, UBE2G1, UBE2G2,
UBE2H, UBE2I, UBE2J1, UBE2J2, UBE2K, UBE2L5, UBE2L6, UBE2M, UBE2N, UBE2O, UBE2Q1, UBE2Q2, UBE2R2, UBE2S, UBE2V1, UBE2V2, UBE2W, UBE2Z, UBE3A, UBE3B, UBE3D, UBE4A, UBE4B, UBFD1, UBIAD1,
UBL3, UBL5, UBL7, UBLCP1, UBN1, UBN2, UBP1, UBQLN1, UBQLN2, UBQLN4, UBR1, UBR2, UBR3, UBR4, UBR5, UBTD1, UBTD2, UBTF, UBXN1, UBXN2A, UBXN2B, UBXN4, UBXN6, UBXN7, UCHL3,
UCK1, UCK2, UCKL1, UCP2, UEVLD, UFD1, UFL1, UFM1, UFSP1, UFSP2, UGCG, UGGT1, UGGT2, UGP2, UGT8, UHRF2, UIMC1, ULBP1, ULBP2, ULBP3, ULK1, ULK2, ULK3, ULK4, UMAD1,
UMODL1, UMPS, UNC119B, UNC13A, UNC13B, UNC45A, UNC50, UNC5A, UNC5B, UNC93B1, UNG, UNK, UPF1, UPF2, UPF3A, UPF3B, UPK2, UPK3A, UPK3BL1, UPP1, UPP2, UQCC2, UQCC3, UQCC4, UQCC5,
UQCC6, UQCR10, UQCR11, UQCRB, UQCRC2, UQCRH, UQCRQ, URB1, URB2, URGCP, URGCP-MRPS24, URM1, UROD, UROS, USB1, USE1, USF1, USF2, USF3, USH1G, USHBP1, USO1, USP1, USP12, USP13,
USP14, USP15, USP16, USP19, USP2, USP20, USP21, USP22, USP24, USP25, USP27X, USP28, USP3, USP31, USP33, USP34, USP35, USP36, USP37, USP38, USP39, USP4, USP40, USP42, USP43,
USP45, USP46, USP48, USP49, USP5, USP50, USP51, USP53, USP54, USP6NL, USP8, USP9X, USPL1, UST, UTP14A, UTP15, UTP18, UTP23, UTP25, UTP3, UTP6, UTRN, UTS2B, UVRAG, UVSSA,
UXS1, VAC14, VAMP1, VAMP3, VAMP4, VAMP5, VAMP8, VANGL1, VANGL2, VAPA, VAPB, VARS1, VARS2, VASH1, VASH2, VASP, VAT1, VAT1L, VAV1, VAV2, VAV3, VAX2, VCP, VCPIP1, VCPKMT,
VDAC1, VDAC2, VDAC3, VEGFA, VEGFB, VENTX, VEZF1, VEZT, VGF, VILL, VIM, VIPAS39, VIRMA, VLDLR, VMA12, VMA21, VMA22, VMAC, VMO1, VMP1, VOPP1, VPREB3, VPS11, VPS13A, VPS13B,
VPS13C, VPS13D, VPS16, VPS18, VPS25, VPS26A, VPS26B, VPS26C, VPS28, VPS29, VPS33A, VPS33B, VPS35, VPS35L, VPS36, VPS37C, VPS37D, VPS45, VPS4A, VPS4B, VPS50, VPS53, VPS54, VPS8, VPS9D1,
VRK1, VRK3, VRTN, VSIG10, VSIG10L, VSIR, VSNL1, VSTM2L, VSTM4, VSX1, VTA1, VTI1A, VTI1B, VWA3B, VWA5B2, VWA7, VWA8, VWCE, WAC, WAPL, WARS1, WARS2, WAS, WASF1, WASF2,
WASHC2A, WASHC3, WASHC4, WASHC5, WASL, WBP1, WBP11, WBP2NL, WBP4, WDCP, WDFY1, WDFY2, WDFY4, WDHD1, WDR1, WDR11, WDR12, WDR17, WDR18, WDR19, WDR20, WDR24, WDR25, WDR27, WDR3,
WDR31, WDR33, WDR35, WDR37, WDR38, WDR4, WDR43, WDR44, WDR45, WDR45B, WDR47, WDR48, WDR5, WDR53, WDR54, WDR55, WDR59, WDR5B, WDR6, WDR62, WDR7, WDR73, WDR74, WDR75, WDR76,
WDR77, WDR82, WDR83, WDR86, WDR87, WDR89, WDR90, WDR91, WDR93, WDSUB1, WDTC1, WEE1, WFDC3, WFS1, WHAMM, WHRN, WIPF1, WIPF2, WIPI1, WIPI2, WIZ, WNK1, WNK4, WNT1, WNT10A,
WNT11, WNT2B, WNT4, WNT5B, WNT7A, WNT7B, WRAP53, WRAP73, WRNIP1, WSB1, WSB2, WSCD2, WT1, WTIP, WWC1, WWC2, WWC3, WWOX, WWP1, WWP2, XAB2, XBP1, XIAP, XKR5, XKR6,
XKR8, XKR9, XKRX, XPA, XPC, XPNPEP1, XPNPEP3, XPO1, XPO4, XPO5, XPO6, XPO7, XPOT, XPR1, XRCC1, XRCC2, XRCC3, XRCC4, XRCC6, XRN1, XRN2, XRRA1, XTBD1, XXYLT1, XYLB,
XYLT1, XYLT2, YAE1, YAF2, YAP1, YARS1, YARS2, YBEY, YBX1, YBX2, YDJC, YEATS4, YES1, YIF1A, YIPF1, YIPF2, YIPF5, YIPF7, YJU2, YJU2B, YKT6, YLPM1, YME1L1, YOD1, YPEL1,
YPEL2, YPEL4, YPEL5, YRDC, YTHDC1, YTHDC2, YTHDF1, YTHDF2, YTHDF3, YWHAB, YWHAG, YWHAH, YWHAQ, YWHAZ, YY1, YY1AP1, ZACN, ZAN, ZAR1, ZAR1L, ZBED11, ZBED2, ZBED3, ZBED4, ZBED5,
ZBED6, ZBED8, ZBED8L, ZBP1, ZBTB1, ZBTB10, ZBTB14, ZBTB17, ZBTB18, ZBTB2, ZBTB20, ZBTB21, ZBTB24, ZBTB25, ZBTB26, ZBTB32, ZBTB33, ZBTB34, ZBTB35, ZBTB37, ZBTB38, ZBTB4, ZBTB40, ZBTB41, ZBTB42,
ZBTB43, ZBTB44, ZBTB46, ZBTB48, ZBTB49, ZBTB5, ZBTB6, ZBTB7A, ZBTB7B, ZBTB7C, ZBTB8A, ZBTB8B, ZC2HC1A, ZC3H10, ZC3H11A, ZC3H11D, ZC3H12A, ZC3H12C, ZC3H12D, ZC3H13, ZC3H14, ZC3H15, ZC3H18, ZC3H6, ZC3H7A,
ZC3H7B, ZC3H8, ZC3HAV1, ZC3HAV1L, ZC3HC1, ZC4H2, ZCCHC10, ZCCHC12, ZCCHC14, ZCCHC17, ZCCHC2, ZCCHC24, ZCCHC4, ZCCHC7, ZCCHC8, ZCCHC9, ZCRB1, ZCWPW1, ZCWPW2, ZDHHC12, ZDHHC13, ZDHHC14, ZDHHC16, ZDHHC18, ZDHHC2,
ZDHHC21, ZDHHC23, ZDHHC24, ZDHHC3, ZDHHC4, ZDHHC5, ZDHHC6, ZDHHC7, ZDHHC9, ZEB1, ZEB2, ZFAND1, ZFAND2A, ZFAND3, ZFAND4, ZFAND5, ZFAND6, ZFAT, ZFHX2, ZFP1, ZFP14, ZFP2, ZFP28, ZFP3, ZFP30,
ZFP36, ZFP36L1, ZFP36L2, ZFP37, ZFP41, ZFP62, ZFP69, ZFP69B, ZFP82, ZFP90, ZFP91, ZFP91-CNTF, ZFPL1, ZFPM2, ZFR, ZFTA, ZFTRAF1, ZFX, ZFYVE1, ZFYVE16, ZFYVE19, ZFYVE21, ZFYVE26, ZFYVE27, ZFYVE28,
ZFYVE9, ZGLP1, ZGPAT, ZGRF1, ZHX1, ZHX1-C8orf76, ZHX2, ZHX3, ZIC2, ZKSCAN1, ZKSCAN2, ZKSCAN3, ZKSCAN4, ZKSCAN5, ZKSCAN7, ZKSCAN8, ZMAT1, ZMAT3, ZMAT5, ZMIZ1, ZMIZ2, ZMPSTE24, ZMYM2, ZMYM4, ZMYM5,
ZMYM6, ZMYND11, ZMYND12, ZMYND15, ZMYND19, ZMYND8, ZNF10, ZNF101, ZNF106, ZNF117, ZNF12, ZNF121, ZNF124, ZNF132, ZNF133, ZNF134, ZNF135, ZNF136, ZNF14, ZNF141, ZNF142, ZNF143, ZNF146, ZNF148, ZNF154,
ZNF16, ZNF160, ZNF165, ZNF169, ZNF17, ZNF174, ZNF175, ZNF18, ZNF180, ZNF181, ZNF182, ZNF184, ZNF189, ZNF19, ZNF195, ZNF202, ZNF207, ZNF212, ZNF213, ZNF215, ZNF217, ZNF221, ZNF222, ZNF224, ZNF226,
ZNF227, ZNF229, ZNF230, ZNF233, ZNF234, ZNF235, ZNF236, ZNF239, ZNF24, ZNF248, ZNF25, ZNF250, ZNF256, ZNF26, ZNF260, ZNF263, ZNF264, ZNF266, ZNF267, ZNF268, ZNF276, ZNF277, ZNF28, ZNF280C, ZNF281,
ZNF282, ZNF283, ZNF284, ZNF285, ZNF286A, ZNF287, ZNF292, ZNF296, ZNF3, ZNF30, ZNF302, ZNF304, ZNF316, ZNF317, ZNF318, ZNF319, ZNF32, ZNF321P, ZNF324, ZNF324B, ZNF326, ZNF329, ZNF331, ZNF335, ZNF337,
ZNF33A, ZNF33B, ZNF34, ZNF343, ZNF345, ZNF346, ZNF347, ZNF35, ZNF350, ZNF354A, ZNF354B, ZNF354C, ZNF358, ZNF362, ZNF367, ZNF37A, ZNF382, ZNF383, ZNF384, ZNF385A, ZNF394, ZNF395, ZNF396, ZNF397, ZNF398,
ZNF404, ZNF407, ZNF408, ZNF41, ZNF410, ZNF416, ZNF417, ZNF418, ZNF419, ZNF423, ZNF425, ZNF426, ZNF428, ZNF43, ZNF432, ZNF433, ZNF436, ZNF438, ZNF440, ZNF441, ZNF442, ZNF443, ZNF444, ZNF445, ZNF449,
ZNF45, ZNF460, ZNF461, ZNF467, ZNF470, ZNF471, ZNF473, ZNF48, ZNF480, ZNF483, ZNF484, ZNF485, ZNF487, ZNF490, ZNF491, ZNF496, ZNF497, ZNF500, ZNF501, ZNF502, ZNF503, ZNF506, ZNF507, ZNF510, ZNF511,
ZNF511-PRAP1, ZNF512, ZNF513, ZNF514, ZNF516, ZNF517, ZNF518A, ZNF521, ZNF524, ZNF526, ZNF527, ZNF528, ZNF529, ZNF530, ZNF536, ZNF540, ZNF547, ZNF548, ZNF549, ZNF550, ZNF551, ZNF552, ZNF554, ZNF555, ZNF557,
ZNF558, ZNF561, ZNF562, ZNF563, ZNF564, ZNF566, ZNF567, ZNF568, ZNF569, ZNF57, ZNF570, ZNF571, ZNF572, ZNF575, ZNF576, ZNF578, ZNF579, ZNF580, ZNF581, ZNF582, ZNF584, ZNF585A, ZNF585B, ZNF586, ZNF587,
ZNF587B, ZNF589, ZNF592, ZNF593, ZNF594, ZNF597, ZNF598, ZNF599, ZNF600, ZNF605, ZNF606, ZNF607, ZNF608, ZNF609, ZNF610, ZNF611, ZNF613, ZNF615, ZNF616, ZNF619, ZNF620, ZNF621, ZNF622, ZNF624, ZNF625,
ZNF625-ZNF20, ZNF627, ZNF638, ZNF639, ZNF641, ZNF644, ZNF646, ZNF649, ZNF652, ZNF653, ZNF654, ZNF655, ZNF664, ZNF668, ZNF669, ZNF670, ZNF670-ZNF695, ZNF671, ZNF672, ZNF674, ZNF684, ZNF687, ZNF688, ZNF69, ZNF691,
ZNF692, ZNF695, ZNF696, ZNF699, ZNF7, ZNF70, ZNF700, ZNF703, ZNF706, ZNF708, ZNF709, ZNF71, ZNF710, ZNF711, ZNF713, ZNF718, ZNF721, ZNF730, ZNF732, ZNF736, ZNF74, ZNF740, ZNF746, ZNF747, ZNF749,
ZNF75A, ZNF75D, ZNF761, ZNF763, ZNF764, ZNF766, ZNF768, ZNF77, ZNF770, ZNF771, ZNF772, ZNF773, ZNF774, ZNF775, ZNF776, ZNF778, ZNF780A, ZNF780B, ZNF781, ZNF782, ZNF783, ZNF785, ZNF786, ZNF787, ZNF788P,
ZNF789, ZNF79, ZNF790, ZNF791, ZNF792, ZNF793, ZNF799, ZNF8, ZNF804A, ZNF805, ZNF808, ZNF814, ZNF816, ZNF821, ZNF827, ZNF829, ZNF83, ZNF830, ZNF831, ZNF835, ZNF836, ZNF837, ZNF839, ZNF84, ZNF841,
ZNF843, ZNF844, ZNF846, ZNF850, ZNF852, ZNF860, ZNF862, ZNF865, ZNF878, ZNF879, ZNF880, ZNF891, ZNF92, ZNFX1, ZNHIT1, ZNHIT2, ZNHIT6, ZNRD2, ZNRF1, ZNRF2, ZNRF3, ZPBP, ZPBP2, ZPR1, ZRANB2,
ZRANB3, ZRSR2, ZSCAN1, ZSCAN10, ZSCAN12, ZSCAN16, ZSCAN2, ZSCAN20, ZSCAN21, ZSCAN22, ZSCAN23, ZSCAN25, ZSCAN29, ZSCAN30, ZSCAN31, ZSCAN32, ZSCAN5A, ZSWIM3, ZSWIM4, ZSWIM5, ZSWIM6, ZSWIM7, ZSWIM8, ZSWIM9, ZUP1,
ZW10, ZWILCH, ZWINT, ZXDC, ZYG11B, ZYX, ZZEF1, ZZZ3
